# L-cysteine catabolic process

Organism: Xenopus tropicalis
Source: Gene Ontology annotations
Aspect: biological process
Evidence codes: IBA biological aspect of ancestor

The chemical reactions and pathways resulting in the breakdown of L-cysteine.

Genes annotated directly (1):
- cdo1 (cysteine dioxygenase type 1): involved in, IBA

Identifier: GO:0019448
Synonyms: L-cysteine breakdown; L-cysteine catabolism; L-cysteine degradation
Parent terms: is a sulfur amino acid catabolic process; is a amino acid catabolic process; is a proteinogenic amino acid catabolic process
